GGNBP1 (Homo sapiens): relations recorded in curated interaction databases

GGNBP1 interacts with EIF2AK4 (BioGRID) [PMID 15892049].